Organism: Mus musculus
Source: DIANA-TarBase v9

Targets supported by HITS-CLIP (2):
Dusp5, Lif

microRNA: mmu-miR-5625-5p
